# misfolded or incompletely synthesized protein catabolic process (GO:0006515)

Organism: Danio rerio
Source: FishEnrichr library GO Biological Process 2018
Set type: genes annotated to a Gene Ontology biological process

Genes (18):
ankzf1, bag6l, lonp1, ngly1, oma1, pomt2, rnf185, rnf5, sdf2, sdf2l1, ube2w, ube2wb, uggt1, uggt2, vcp, yme1l1a, yme1l1b, zgc:136908
